Organism: Homo sapiens
Source: Enrichr library Jensen TISSUES
Set type: genes or proteins expressed in a tissue or cell type
Resource: http://tissues.jensenlab.org/

Genes (24):
NPRL2, SLC49A4, HSA-MIR-381-3P, NBAT1, PARP1, FLCN, CCND1, VHL, HSA-MIR-106A-3P, CASP3, TP53, VEGFA, HSA-MIR-6780A-5P, EPAS1, HIF1A, RB1, CFLAR, NDRG2, TSC2, HEPACAM, AKT1, EIF5B, CUL2, TNFRSF10B

Gene set: Kidney_cancer_cell
